# negative regulation of signal transduction by p53 class mediator

Organism: Macaca mulatta
Source: Gene Ontology annotations
Aspect: biological process
Evidence codes: IEA electronic annotation

Any process that stops, prevents or reduces the frequency, rate or extent of signal transduction by p53 class mediator.

Genes annotated directly: involved in, IEA (13):
- TAF1 (TATA-box binding protein associated factor 1)
- MDM2 (MDM2 proto-oncogene)
- RNF34 (ring finger protein 34)
- MLXIPL (MLX interacting protein like)
- NOP53 (NOP53 ribosome biogenesis factor)
- TAF3 (TATA-box binding protein associated factor 3)
- RAD51D (RAD51 paralog D)
- SIRT1 (sirtuin 1)
- RFFL (ring finger and FYVE like domain containing E3 ubiquitin protein ligase)
- RAD54B (RAD54 homolog B)
- MDM4 (MDM4 regulator of p53)
- MORN3 (MORN repeat containing 3)
- AARS1 (alanyl-tRNA synthetase 1)

Further genes annotated to more specific terms (17):
- CD74 (CD74 molecule)
- TRIAP1 (TP53 regulated inhibitor of apoptosis 1)
- MARCHF7 (membrane associated ring-CH-type finger 7)
- SNAI2 (snail family transcriptional repressor 2)
- TAF9 (TATA-box binding protein associated factor 9)
- AK6 (adenylate kinase 6)
- KDM1A (lysine demethylase 1A)
- PPEF1 (protein phosphatase with EF-hand domain 1)
- BCL2L12 (BCL2 like 12)
- ATAD5 (ATPase family AAA domain containing 5)
- TAF9B (TATA-box binding protein associated factor 9b)
- DYRK3 (dual specificity tyrosine phosphorylation regulated kinase 3)
- PRKN (parkin RBR E3 ubiquitin protein ligase)
- SNAI1 (snail family transcriptional repressor 1)
- CD44 (CD44 molecule)
- ZNF385A (zinc finger protein 385A)
- PSMD10 (proteasome 26S subunit, non-ATPase 10)

Identifier: GO:1901797
Synonyms: down regulation of signal transduction by p53 class mediator; down-regulation of signal transduction by p53 class mediator; downregulation of signal transduction by p53 class mediator
Parent terms: is a regulation of signal transduction by p53 class mediator; is a negative regulation of intracellular signal transduction
Regulates: negatively regulates signal transduction by p53 class mediator
Child terms with annotated genes: negative regulation of DNA damage response, signal transduction by p53 class mediator (10); negative regulation of intrinsic apoptotic signaling pathway by p53 class mediator (16)
